Set: rect D(WBbt:0004788)
Species: Caenorhabditis elegans
Database: WormEnrichr library Anatomic Associations WormBase 2018
Set type: genes associated with an anatomical structure

Genes (12):
- ipla-1 (Intracellular phospholipase A1)
- sem-4 (Spalt-like protein sem-4)
- act-5 (Actin)
- elt-3 (Transcription factor elt-3)
- pdf-2 (Pigment dispersing factor homolog pdf-2)
- egl-26 (Egg-laying defective protein 26)
- pha-4 (Defective pharyngeal development protein 4)
- pnc-1 (nicotinamidase)
- fax-1 (Nuclear hormone receptor family member fax-1)
- pdf-1 (Pigment dispersing factor homolog pdf-1)
- nac-2 (Sodium-dependent high-affinity dicarboxylate transporter 2)
- tbc-3 (Rab-GAP TBC domain-containing protein)
